Organism: Dictyostelium discoideum
Source: Gene Ontology annotations
Aspect: molecular function
Evidence codes: IEA electronic annotation

Genes annotated directly (1):
- DDB_G0291338 (hypothetical protein): enables, IEA

GO term: phosphatidylglycerophosphatase activity
Catalysis of the reaction: phosphatidylglycerophosphate + H2O = phosphatidylglycerol + phosphate.
Identifier: GO:0008962
Parent terms: is a phosphatase activity
